Organism: Homo sapiens
Source: Orphanet rare diseases and associated genes

Associated genes (1):
- PLAT (plasminogen activator, tissue type): disease-causing germline mutation(s), PMID:27417437 PMID:6401391 PMID:665314

Disease: Lethal hydranencephaly-diaphragmatic hernia syndrome
Lethal hydranencephaly-diaphragmatic hernia syndrome is a rare, genetic, lethal, multiple congenital anomalies syndrome characterized by hydranencephaly and diaphragmatic hernia, as well as macrocephaly, a widely open anterior fontanel, scaphoid abdomen and hypotonia. Additionally, congenital heart defects, polyhydramnios and pulmonary hypertension have also been associated.
Identifier: ORPHA:480528
Parent terms: is a Syndromic diaphragmatic or abdominal wall malformation; is a Other syndrome with a central nervous system malformation as a major feature; is a Lethal multiple congenital anomalies/dysmorphic syndrome; is a Genetic syndrome with a central nervous system malformation as a major feature; is a Genetic lethal multiple congenital anomalies/dysmorphic syndrome; is a Syndromic diaphragmatic or thoracic malformation
